Organism: Homo sapiens
Source: Harmonizome dataset CCLE Cell Line Gene CNV Profiles
Set type: cell line
Association: gene-cell line associations by copy number variation of gene across cell lines
Measurement: copy number variation by microarray

High copy number (1075):
UBA3, MIR3136, INTS4P2, LMOD3, TAFA4, TAFA1, ARL6IP5, TMF1, MIR4272, ERBIN, EOGT, LOC441242, SUCLG2, UBE2E3, MIR3654, CNTN3, BCL2A1, ZFAND6, FAH, LRIG1, KBTBD8, CCDC66, SPATA12, TASOR, PDE12,
ASB14, HESX1, IL17RD, APPL1, MAGI1-AS1, FRMD4B, MAGI1, MITF, YTHDF3, ARHGEF3-AS1, ZNF92, EPS8, ARF4, DENND6A, SNTN, SYNPR-AS1, SYNPR, KCTD6, ACOX2, PDHB, RPP14, ABHD6, DNASE1L3, PXK, FAM107A,
FAM3D, SLC25A26, CFAP20DC, GKN1, PSMD6, ADAMTS9-AS2, C3orf49, LINC00994, PRICKLE2-AS1, PRICKLE2-AS3, PRICKLE2-AS2, ATXN7, PRICKLE2, PSMD6-AS2, ADAMTS9, THOC7, TM4SF20, RBM33, FLNB, SCAPER, CSPP1, SLMAP, DNAH12, PTPRG-AS1, CEP15,
FEZF2, USP17L4, ARHGEF3, HERC2P2, LINC00698, LOC392196, ZNF705D, ARFGEF1, FAM86B1, FAM90A2P, BUB1, ANKRD36B, USP17L7, USP17L2, FAM66D, RIN2, NAA20, EBLN2, LINC00870, SHQ1, GXYLT2, PPP4R2, PROK2, GPR27, MIR1284,
EIF4E3, LOC100130264, SCP2D1-AS1, SCP2D1, LOC100270804, LINC00652, CNTNAP2, RYBP, CRNKL1, DZANK1, LINC00851, MIR3192, POLR3F, RBBP9, SEC23B, SMIM26, DEFB130A, LOC100133267, DTD1, ZNF98, CDC42EP4, CPSF4L, MTNAP1, FOXP1, SLC24A3,
TTTY22, C11ORF48, CSKMT, UQCC3, UBXN1, SNORA57, ZNF729, MGME1, OVOL2, SNORD17, SNX5, KAT14, PET117, PDZRN3, ZNF705G, LRRN4CL, GNG3, SLC25A37, GRID2, COG1, SSTR2, VCF1, INTS5, GANAB, BSCL2,
TARP, PPP3CC, B3GAT3, EEF1G, ROM1, TUT1, MTA2, EML3, BANF2, FLRT3, ZNF676, KIZ, SCGB1D1, SCGB2A1, INCENP, BFSP1, LINC00511, NDUFAF5, NKX2-4, ARHGEF35, MIR595, LOC400620, ESF1, SCGB1D2, LINC00673,
DSTN, RRBP1, PCTP, PTPRG, INSM1, RALGAPA2, PIP, SEL1L2, MACROD2-AS1, SLC39A11, LINC01005, PCSK2, BTBD3, ZNF133, TAF1B, PDIA6, YWHAEP1, ZNF680, LOC641746, ZNF107, ATP6V1C2, NOL10, SCGB1D4, XRN2, MIR4261,
ANKRD30BP2, ISM1, ISM1-AS1, SPTLC3, NKX2-2, HAO1, TMX4, ZNF727, FLJ40288, ESYT2, KCNF1, MIR5707, NCAPG2, AHNAK, NXF1, TMEM100, ODC1, SNORA80B, MLLT10P1, ZNF679, TAS2R40, TMEM139, CASP2, GSTK1, OR6V1,
OR6W1P, HNRNPUL2, JAG1, LOC100287704, CIMIP5, SLC66A3, FLJ33534, ZNF138, ZNF117, ZNF273, ERV3-1, CCT6A3P, MKKS, SNAP25, LAMP5, LINC00469, USP17L1, HNRNPUL2-BSCL2, CSTL1, CST11, CST13P, CYS1, KLF11, SLX4IP, CFAP61,
PLXNA4, MMD, TOM1L1, COX11, SAXO2, MEX3B, ZNF735, PAX1, OTOR, SNRPB2, TMEM179B, TMEM223, TAF6L, OR2F1, ENTPD6, POLR2G, AGK, NAT9, OR6B1, GRIN2C, SLC38A12, ZNF736, TASP1, SCGB1A1, OR2F2,
WDR91, CYREN, TMEM140, STRA8, SIRPA, PDYN, MIR490, SLC13A4, STMP1, FAM180A, CHRM2, NUP205, KIAA1549, ZC3HAV1L, LOC349160, ZC3HAV1, CNOT4, MTPN, LUZP6, KIF16B, NAPB, GZF1, NXT1, ZNF733P, ALDH1B1,
IGFBPL1, STK35, LOC728554, TAS2R41, FAM131B, ZYX, TAS2R60, IGLL3P, FRG1BP, EPHA1, CPA6, LOC339593, OR9A2, CLCN1, LINC01432, TTC9C, LOC100289473, LINC00656, RRM2, SYNDIG1, AGBL3, ANKEF1, FAM201A, ANKRD18A, SNAP25-AS1,
FLJ33581, DEFB129, DEFB132, CNTNAP3, GRHL1, MIR4468, TRIB3, ZCCHC3, SOX12, GGTLC1, FAM95C, PAK5, HLF, STXBP4, SDK2, EFL1, TGM6, SNORD119, SNRPB, TGM3, THBD, SSTR4, PODXL, DEFB128, MIR3615,
NHERF1, CD300LF, RAB3IL1, RAB37, PRSS37, OR9A4, DEFB126, VSX1, SIRPG, CLEC5A, TAS2R38, TAS2R4, TAS2R5, TAS2R3, SSBP1, ACSS1, LOC284798, WEE2, DENND11, WEE2-AS1, DEFB127, PYGB, LINC01433, PRNP, FTH1,
BEST1, ADRA1D, CPSF3, ITGB1BP1, IAH1, SLC4A11, ITPA, MIR548F4, PRNT, PRND, CST8, CST7, APMAP, NRSN2, SCGB2A2, SOFU1, KEL, TRPV5, LOC100130880, EPHB6, TRPV6, CREB3L2, CD93, EXOC4, TMEM213,
PTN, ATP6V0A4, DGKI, SVOPL, SPTBN1, CPEB1, LOC283693, LOC283692, WHAMM, LOC338963, FSD2, SCARNA15, AP3B2, LOC100506274, GRASLND, BPGM, CMPK2, RSAD2, RNF144A, AKR1B1, SLC35B4, CPXM1, C20orf141, PCED1A, TMEM239,
SIRPD, EBF4, VPS16, HPCAL1, LRGUK, PTPRA, PRSS1, TOMM5, CLEC2L, SLC23A2, KLRG2, FMC1, HIPK2, RASSF2, NCOR1P1, LOC100129148, LUC7L2, FMC1-LUC7L2, NDUFB2, NDUFB2-AS1, ADCK2, YWHAQ, ZNF343, MIR1292, NOP56,
SNORD86, SNORD57, SNORA51, SNORD110, SNORD56, IDH3B, CRYBB2P1, TCF15, CSNK2A1, SRXN1, SLC52A3, TBC1D20, DENND2A, CST2, PCNA, PCNA-AS1, TMEM230, EBLN3P, RBCK1, KDM7A-DT, LOC643406, TMC2, LINC00658, TRIM24, MKRN1,
CST5, TLDC2, RAB19, LINC00654, SLC37A3, SAMHD1, SPEF1, CDC25B, CENPB, CUL1, SMOX, ADAM33, GFRA4, ATRN, MIR103B2, MIR103A2, SIGLEC1, DNAAF9, FADS3, AP5S1, LOC728743, RARRES2, REPIN1, LINC00996, ZNF775,
MRPS33, MIR4476, IFT56, LRRC61, ZBED10P, GIMAP8, GIMAP4, GIMAP7, CADPS, ADAM17, KLF14, DDRGK1, LZTS3, FASTKD5, UBOX5-AS1, UBOX5, AVP, TSGA13, OXT, MRPS26, GNRH2, COPG2, GIMAP6, GIMAP1, GIMAP5,
TMEM176A, TMEM176B, GIMAP1-GIMAP5, AOC1, MIR3907, CRYGN, WDR86-AS1, GBX1, WDR86, KCNH2, ASIC3, ABCB8, MIR671, ASB10, ABCF2, SMARCD3, CHPF2, NUB1, LINC-PINT, TMUB1, FASTK, ASL, MTRNR2L6, CDK5, MAVS,
SLC4A2, ATG9B, C20orf202, TMEM74B, NOS3, SHB, GUSB, MECOM, XRCC2, VKORC1L1, FKBP1A, SDCBP2-AS1, FKBP1A-SDCBP2, SDCBP2, SNPH, NSFL1C, AQP7P3, SIRPB2, AKR1D1, CST1, AKR1B10, AKR1B15, CALD1, MOXD2P, EXOSC3,
LOC284788, FOXA2, SNORA22, LINC00261, ZBTB5, CCT6A2P, CRCP, LOC93432, SLC25A51, DCAF10, KDM7A, E2F6, PSMF1, FRMPD1, TBXAS1, ZNF257, FAM110A, ANGPT4, MIR29A, MIR29B1, UBN2, LINC00299, ACTR3BP2, MIR663A, MIR663AHG,
FAM133DP, PROKR2, PANK2, ADISSP, HSPA12B, AGAP3, EZH2, RNF24, ID2, ZCCHC7, GPCPD1, TRIM43, MKLN1, MIR650, TRIM43B, RHEB, BMP2, CST9, CST3, CST4, CHGB, LRRN4, TRMT6, LINC00487, FERMT1,
CRLS1, MCM8, ACTR3B, DYNC2I1, RAD21L1, PRKAG2-AS1, MROH8, SHLD1, PRKAG2, MIR4475, NANP, GRHPR, TRMT10B, NOBOX, MIR4540, FAM182B, SCRT2, C20orf96, C7orf33, PDIA4, CDS2, POLR1E, XKR6, ABHD12, FBXO10,
PARP12, GALNT11, KRABD3, ZNF467, SSPOP, RSPO4, GALNTL5, CHCHD3, LINC01003, FABP5P3, LOC642929, RBL1, LINC00570, ZNF337, ROCK2, DSN1, SRC, TPK1, ZNF786, ZNF425, ZNF398, ZNF746, ZNF777, ZNF783, ZNF212,
ZNF282, LOC155060, RAB5IF, SLA2, TGIF2-RAB5IF, TGIF2, MYL9, PAXIP1-AS2, KIDINS220, NDRG3, TAS2R39, DEFB125, ASRGL1, GIMAP2, LOC100287792, ZNF767P, MTCL2, PAXIP1, PAXIP1-DT, HTR5A-AS1, HTR5A, FOXD4L5, ASAP2, BPIFA2, TMEM178B,
NINL, MAPRE1, BPIFB2, BPIFB6, RPN2, MANBAL, GHRH, LINC00489, BPIFA3, BPIFB3, BPIFA1, BPIFB4, BPIFA4P, DNMT3B, NNAT, BLCAP, RALYL, LINC00052, ZNF862, PRSS58, MELK, ZBTB20, BPIFB1, GLIDR, KMT2C,
CTNNBL1, MIR3074, MIR24-1, MIR27B, MIR23B, MBOAT2, RNF32, RNF32-DT, LINC00971, MIR153-2, LOC285889, MIR4755, LINC00244, MIR663B, ANKRD30BL, FOXD4L3, CDK5RAP1, LINC01249, MIR9-3, LINC00928, MIR9-3HG, RHCG, DNM1P41, COMMD7, MNX1,
MNX1-AS1, EIF2S2, SUN5, ZBTB3, NOM1, LMBR1, AGBL1-AS1, HBS1L, ZNF341, LOC100506585, CHMP4B, PEX11A, PLIN1, ROMO1, FANCC, MRPS11, MRPL46, TPST1, C20orf144, NECAB3, E2F1, ACTL10, SHH, UBE3C, DNAJB6,
MESP1, MESP2, WDR93, MIR5094, ANPEP, ARPIN, ARPIN-AP3S2, AP3S2, SNTA1, CBFA2T2, AAR2, GOLGA6L4, RLBP1, ABHD2, FANCI, POLG, TICRR, RALY, LOC440300, GOLGA2P7, LOC149950, SPAG4, C20orf203, ZNG1E, CPNE1,
ACTR3C, RBM12, MIR4515, TM6SF1, VPS33B, SV2B, HDDC3, UNC45A, MAN2A2, FES, FURIN, PRC1, PRC1-AS1, RCCD1, DET1, MIR1179, MIR3529, MIR7-2, AEN, ISG20, INSIG1, CNPY1, EN2, ACAN, MFGE8,
HAPLN3, BLM, KIF7, NORAD, EPB41L1, FER1L4, NFS1, NTRK3-AS1, RAMAC, C15orf40, BTBD1, SCAND1, LRRTM4, LOC339568, ERGIC3, PLCB1, MGAM, RBM39, PLAGL2, TSPYL3, SACK1D, PPP1R16B, POFUT1, GOLGA6L5P, SLC32A1,
ACTR5, GINS1, FAM153A, NTRK3, PLCB4, CRTC3, CNBD2, DLGAP4, FAM74A3, SPATA31A3, WFDC8, BNC1, HDGFL3, NOL4L, MAFB, AOPEP, GABARAPL3, WFDC6, SPINT3, EPPIN, EPPIN-WFDC6, PXMP4, KIF3B, DHX35, ASXL1,
LOC100134868, SH3GL3, UBE2Q2P16, ARHGAP40, PAX5, ADIG, BRAF, IDH2, VSTM2L, NGRN, WFDC3, EIF6, SACK1C, MMP24, ZNF710, GDF5, UQCC1, DNTTIP1, UBE2C, FGD4, TNNC2, ZSWIM1, SPATA25, NEURL2, WFDC9,
WFDC10A, WFDC11, PLTP, CTSA, PCIF1, ZSWIM3, ZNF774, ACOT8, WFDC10B, WFDC13, YARS2, SNX21, WFDC2, DPY19L2, FAM174B, LOC400940, H3-5, CEP250, NMB, LINC00933, WDR73, FAM182A, MIR548AP, ERBB4, SLCO3A1,
TTI1, C20orf173, TTLL13, GDPGP1, CIB1, SEMA4B, HCK, TM9SF4, MAP1LC3A, SYS1-DBNDD2, LRRC69, DBNDD2, ZSCAN2, SCAND2P, SYS1, TP53TG5, PROCR, EDEM2, FHIT, CCM2L, MIR644A, DYNLRB1, DNM1L, PIGT, PKP2,
SILC1, KIAA1755, RPRD1B, BPI, DPP6, DEFB115, DEFB116, C15orf32, ST8SIA2, RESF1, LINC00930, SLC35H1, CDH22, MMP9, CD40, UBE2Q2P1, TP53INP2, ASIP, DEFB122, DEFB121, DEFB123, HMGB3P1, ZNF334, ZNF663P, OCSTAMP,
ELMO2, MKRN7P, OR2A25, OR2A2, OR2A12, MATN4, RBPJL, SDC4, IQGAP1, TGM2, DEFB124, ACSS2, XKR7, LBP, MYH7B, MIR499A, MIR499B, EPHA1-AS1, ALPK3, LINC00028, REM1, OR2A5, GSS, EFL1P1, AMN1,
ETFBKMT, TOMM34, STK4-DT, OR2A14, YWHAB, PABPC1L, SPINT4, DEFB118, DEFB119, BICD1, AHCY, SOX11, OSER1-DT, JPH2, OSER1, SLC13A3, TP53RK, PHF20, SLC2A10, SEC11A, PDE8A, AGBL1, EMILIN3, LPIN3, PLCG1,
R3HDML, PIGU, ZNF335, KLHL25, MIR1276, RIMS4, KCNK15, CCN5, NCOA6, L3MBTL1, SGK2, MCTS2, IFT52, SLC28A1, GTSF1L, MIR548O2, ITCH, MYBL2, ZNF592, DENND5B-AS1, WFDC5, KCNS1, STK4, HM13-AS1, HM13,
FGF7P3, TRPC4AP, SRSF6, SNORA71C, SNORA71B, SNORA71A, SNORA71E, SNORA60, SNHG17, SNHG11, SNORA71D, GDAP1L1, ASB9P1, LETR1, LINC00924, LINC01260, ID1, MIR3193, SLC12A5, FITM2, LOC100133050, RALGAPB, LINC00923, SLPI, ADA

Low copy number (742):
ITFG2, MIR4492, RHNO1, HPGDS, CARMIL3, LHX4, CACNA2D1, DNAH14, NRIP2, TULP3, RPL23AP64, LOC283440, BIRC3, GLDC, KCNA6, CD274, SH3BP5, FOXR1, BCLAF3, FOXM1, FKBP4, TMEM123, LOC100507424, BIRC2, CALCRL,
UPK2, CARD16, CPLX4, UBASH3B, CA9, TLN1, CREB3, TPM2, NPR2, GBA2, RGP1, MSMP, FAM221B, SPAG8, HINT2, CCDC107, ARHGEF39, SIT1, RMRP, OR13J1, SPAAR, TMEM8B, HRCT1, CD72, TESK1,
MIR4667, OR2S2, CIMIP2B, SMU1, DNAJA1, ATP8B5P, NFX1, CHMP5, SUGT1P1, BAG1, SPINK4, AQP7, ANKRD18B, DCAF12, SPATA31F2P, DNAJB5, UBAP1, ATOSB, PIGO, VCP, STOML2, PRSS3, FANCG, PHF24, RPP25L,
SPATA31G1, SPATA31F1, CCL21, IL11RA, CCL27, CCL19, CNTFR-AS1, SIGMAR1, NLRX1, NHERF4, ABCG4, VPS11, HMBS, DPAGT1, H2AX, HINFP, C2CD2L, MPZL2, HYOU1, CD3E, CD3D, SLC37A4, CD3G, UBE4A, ATP5MG,
LOC100131626, DDX6, TTC36, TMEM25, ARCN1, B3GAT1, GALT, MIR4493, LOC341056, HSPA8, BSX, CRTAM, CLMP, SNORD121A, MPZL3, SCN2B, SCN4B, IL10RA, FXYD6, JHY, BACE1-AS, BACE1, CEP164, RNF214, PCSK7,
LOC100652768, TAGLN, SIDT2, RBM19, OPCML, TRIM49, B4GALT1, SPMIP6, MYORG, DNAI1, ENHO, KIF24, NUDT2, FAM219A, KCNA1, KCNA5, CCIN, RECK, GNE, RNF38, ANXA2P2, PTENP1, SSRP1, CNOT12, PRG2,
PRG3, P2RX3, TIMM10, SLC43A1, NOL6, AQP3, ARHGAP42, TAF1L, OAF, LOC649133, POU2F3, TLCD5, TRIM29, TBCEL, LOC646938, TECTA, SC5D, APTX, JAML, MMP7, MMP20, MMP12, MMP10, MMP27, MMP1,
MMP3, WTAPP1, MMP8, DCUN1D5, MMP13, CBL, MCAM, USP2-AS1, USP2, THY1, C1QTNF5, RNF26, MFRP, DRC12, CENATAC, RIMBP2, TRAPPC4, AUH, TLR8-AS1, TLR8, PRRG1, LOC100129316, MIR3656, UBAC2, GLB1L3,
MAML2, RPS25, PRPSAP2, PARP11, NFIL3, CHRM5, UNC13B, TREH, PHLDB1, IFT46, SYK, CALHM1, CALHM2, PDCD11, OR8D4, OR6X1, OR6T1, OR4D5, TMEM225, OR6M1, OR10S1, OR10G4, OR10G9, OR8B8, OR8D2,
OR8B2, OR8B3, VWA5A, OR8G1, OR8G5, OR8B4, HIKESHI, EED, OR8D1, OR8G2P, CCDC89, SPA17, PANX3, FYRD1, CCDC81, SIAE, ESAM, VSIG2, NRGN, OR8B12, HEPACAM, HEPN1, FZD4, OR8A1, OR7E2P,
PUS3, HYLS1, PRSS23, FXYD2, FXYD6-FXYD2, PATE4, MIR548AL, DDX25, STT3A, CHEK1, ACRV1, PATE1, PATE2, FEZ1, PATE3, TMEM218, MIR3910-2, MIR3910-1, CCDC15, TMEM215, APOA4, APOA5, ZPR1, MIR3167, KIRREL3-AS3,
RPUSD4, GSEC, SIRAL1, SRPRA, FOXRED1, DYNC2H1, MOB2, ZDHHC5, YPEL4, SMTNL1, MIR130A, CLP1, SERPING1, TMX2, CTNND1, MED19, SELENOH, BTBD18, LOC100506368, CLTA, SLC43A3, MSANTD2, RTN4RL2, SIK3-IT1, MIR100,
MIRLET7A2, LOC283299, OR5E1P, ADAMTS14, LOC100287010, KMT2A, LBH, CXCR5, KIAA1614, BCL9L, KCNMA1, ZNF365, PRMT8, DCTN3, ARID3C, GLB1L2, C10orf90, ANK3, GRM5-AS1, ZNF202, UBE2R2, OR10G7, OR10G8, TMEM126A, TMEM126B,
CREBZF, ROBO4, PICALM, CTSC, EI24, TMEM135, APOC3, LINC00900, BUD13, TIGAR, FGF23, PAFAH1B2, KIRREL3-AS2, GLYATL1, ST3GAL4, TIRAP, DCPS, PATL1, TCN1, OR4D9, OSBP, MIR3162, OR4D11, OR10V1, MRPL16,
VPS26B, ACAD8, JAM3, THYN1, SPATA19, ABCB11, GLYAT, GLYATL2, ZFP91-CNTF, ZFP91, CNTF, LPXN, TMX2-CTNND1, OR5B21, UBE2L6, OR5B12, OR5B2, OR5B3, OR5B17, OR9Q2, OR10Q1, OR1S2, OR1S1, OR10W1, OR9I1,
OR6Q1, FERRY3, GALNT8, NDUFA9, RAD51AP1, DYRK4, FGF6, AFDN, AFDN-DT, KCNJ4, HOMER2, JRKL, CCDC82, NTF3, LMTK1, OR4D10, MIR125B1, BLID, TBP, PDCD2, PSMB1, THBS2, ERMARD, LOC154449, C6orf120,
PHF10, DYNLT2, MIR4644, DLL1, FAM120B, DACT2, TZMP1, TOPORS, RIGI, NDUFB6, FAM76B, CEP57, MIR1260B, ARHGEF12, NCAPD3, SPRYD3, PRPS2, AVEN, ABLIM2, B3GAT1-DT, QRFPR, ROBO3, RAB38, RBP3, SENCR,
FLI1, KCNJ1, APLP2, NFRKB, TMEM45B, ADAMTS15, ST14, ZBTB44, KCNJ5-AS1, PRDM10-DT, PRDM10, APOA1, LOC283194, FAM111A, FAM111B, DTX4, OR10V2P, MPEG1, STX3, CBLIF, OR4D6, OR5A1, OR5AN1, OR5A2, ALDH3A1,
AKAP3, TTLL2, TCP10L3, HGC6.3, CNTFR, IGSF9B, MIR4697, PLEKHA6, CPN1, MIR100HG, OR9Q1, LINC00242, FRMD1, KIF25, ACO1, AMY2A, AQP12B, AQP12A, NECTIN1, SH3KBP1, IPCEF1, NSDHL, CDON, UBAP2, GRAMD1B,
SYTL2, C11orf87, LOC100132078, MIR4491, KCNJ5, ARHGAP32, SESN3, ANKK1, NCAM1-AS1, MIR4301, TMPRSS5, CLDN25, ZW10, NXPE2, NAV2, UNC93A, GLIPR2, ANO2, JRKL-AS1, LAYN, MIR34C, MIR34B, HOATZ, CAMK1D, SIK3,
SNX19, RDX, PPP2R1B, HSPB2, HSPB2-C11orf52, ALG9, DLAT, DIXDC1, C11orf52, FDXACB1, CRYAB, NKAPD1, TEX12, PIH1D2, IL18, DHX38, PLET1, NDE1, MYH11, TMPRSS4, DSCAML1, ADD2, RUSC2, BCYRN1, TMEM163,
TMPRSS13, MTMR2, SLC37A2, FDX1, ARHGAP20, POU2AF2, POU2AF1, COLCA1, DUBR, BARX2, CCDC83, BCO2, LINC00574, TTC12, TSPAN9, GLIS3, HTR3A, HTR3B, REXO2, USP28, NXPE4, TIMM8B, SDHD, PTPRD, BTG4,
NCK2, CFAP68, SORL1, SIK2, PTS, PNMA5, CRACR2A, FBLN2, APOL3, ZC3H12C, POU2AF3, ADAMTS8, LOC100128239, NXPE1, CEP126, ANGPTL5, NNMT, CFAP300, CADM1, ARNT2, WDR27, TAS2R43, COL4A1, DOCK8, TEAD4,
TBC1D16, SMIM35, RBM7, C11orf71, SAXO1, MIR3920, DRD2, TP53AIP1, DGCR2, ZBTB16, MSANTD4, AASDHPPT, LOC643923, SLN, ALKBH8, POGLUT3, ACAT1, SLC35F2, CHAT, NCAM1, YAP1, PNMA3, KBTBD3, ELMOD1, ATM,
NPAT, CUL5, SPPL2C, DDX10, CASP12, CASP4, CARD17P, CARD18, ETS1, DDI1, C11orf65, LINC01558, PPP2R2C, FRMD4A, MAPT-AS1, CASP1, PRH1-PRR4, CD300C, RAB39A, CASP5, MIR4693, GRIA4, KIRREL3, KCNQ1, EXPH5,
FRMPD4, TAFA5, LOC643733, COL23A1, PLGRKT, PIGZ, PKNOX2, GRIK4, GUCY1A2, NCBP2AS2, NCBP2, KDM4B, TRPC6, ERMP1, RRAGA, PGR, ADGRD1, ALOX5AP, PDGFD, RIC1, RPS6, SCARNA8, PLIN2, PDCD1LG2, MIR3152,
KDM4C, FBXO40, INSL4, CHST11, LINC01242, HAUS6, RLN2, DENND4C, INSL6, CRHR1, DACH2, MIR101-2, ACER2, CTNNA3, MGC45800, ROR1, LCE2D, LCE3A, SIGIRR, PKP3, SMOC2, PUM3, KCNV2, VLDLR, VLDLR-AS1,
MIR1305, PLPP6, LCE4A, LCE2A, DMAC1, LCE1F, KPRP, POMZP3, LOC100133091, GLIS3-AS1, SLC39A1, CREB3L4, CRTC2, RAB13, JTB, RPS27, PGGHG, IFITM5, LTAP1, MIR190B, CFAP141, CDC37L1, PTDSS2, S100A5, S100A6,
SCN3B, CHTOP, S100A1, S100A16, S100A14, S100A13, NPR1, ILF2, S100A2, S100A3, S100A4, DENND4B, RLN1, GATAD2B, SLC27A3, IFITM2, IFITM3, IFITM1, LCE2B, HAX1, TPM3, ANO9, S100A7P3, S100A7, BCO1,
LCE2C, S100A7A, SHROOM2, S100A8, SPRR2F, SPRR2G, SPRR2C, S100A12, LELP1, PRR9, IL6R, LORICRIN, PGLYRP3, PGLYRP4, SPRR3, SPRR4, SPRR1A

Gene list: WM983B
Human melanoma cell line. (BRENDA Tissue and Enzyme Source Ontology, BTO_0005042)
